GO term: actin filament binding
Species: Xenopus laevis
Database: Gene Ontology annotations
Description: Binding to an actin filament, also known as F-actin, a helical filamentous polymer of globular G-actin subunits.
Identifier: GO:0051015
Synonyms: F-actin binding
Parent terms: is a actin binding; is a protein-containing complex binding
Aspect: molecular function
Evidence codes: IDA direct assay; IEA electronic annotation; ISS sequence or structural similarity

Genes annotated directly (7):
- cfl1.L (cofilin 1 (non-muscle) L homeolog): enables, IDA PMID:8603919
- cfl1.S (cofilin 1 (non-muscle) S homeolog): enables, IDA PMID:8603919
- cfl2.L (cofilin 2 (non-muscle) L homeolog): enables, ISS
- fscn1.L (fascin actin-bundling protein 1 L homeolog): enables, IEA; ISS
- tpm1.L (tropomyosin 1 L homeolog): enables, ISS
- wdr1.L (WD repeat domain 1 L homeolog): enables, IDA PMID:12055192
- wdr1.S (WD repeat domain 1 S homeolog): enables, ISS

Genes annotated directly: enables, IEA (50):
myh15.L myh11.S avil.L myo6.L myh11.L flnb.L myh13.S myh9.S myh3.S vill.S pls3.L shroom2.L myh1.L ctnna1.L flnc.L lcp1.S gsn.S sptbn2.L shroom3.L flnc.S pls1.S nrap.L myh9.L vcl.S pls1.L
myo6.S myh6.S hip1.S ctnna2.L ctnnal1.S fscn2.L flii.S flii.L shroom1.L vill.L hip1r.S scin.L vil1.L fscn2.S ctnna2.S ctnna1.S myh10.S hip1r.L shroom4.L capg.L vil1.S gsn.L fscn1.S lcp1.L myh6.L
